Organism: Dictyostelium discoideum
Source: Gene Ontology annotations
Aspect: biological process
Evidence codes: IBA biological aspect of ancestor; IEA electronic annotation

Genes annotated directly (4):
- polA1 (DNA polymerase alpha catalytic subunit): involved in, IEA
- mcm2 (MCM family protein): involved in, IBA
- mcm3 (MCM family protein): involved in, IBA
- mcm4 (MCM family protein): involved in, IBA

GO term: mitotic DNA replication initiation
Any DNA replication initiation involved in mitotic cell cycle DNA replication.
Identifier: GO:1902975
Synonyms: DNA replication initiation involved in mitotic cell cycle DNA replication
Parent terms: is a nuclear cell cycle DNA replication initiation; is a mitotic cell cycle process; part of mitotic DNA replication
